Organism: Homo sapiens
Source: ChEA3 tissue library, urinary
Content: genes co-expressed with the factor in samples of this tissue

Co-expressed genes (300):
TANC2, AC091492.2, PIK3C2B, TRAK1, IKZF2, RP11-556O9.4, SPTSSB, ATP8B1, SGPL1, EHF, ARFGEF3, RALGAPA2, ADAD1P2, ACOX1, POF1B, CYP4F12, ZNF440, DTX4, SIDT1, FER1L4, ZNF737, CTD-2542C24.14, TAMM41, RP11-180P8.4, TBX3,
CCSER1, NIPAL1, ARHGAP32, OSBPL2, FOXA1, AC006539.3, INPP4A, SERINC5, RALGAPB, ACOX3, DAPK1, ZNF436, AHR, TC2N, BMP3, ZDHHC20, BLCAP, GATA3, REL, MYCL, GRHL3, BNIP3P39, SEMA5A, RP11-507K12.1, CXADR,
STK24, MAST4, DHRS2, RPL9P30, FOXQ1, ZNF552, TET3, DENND2D, ESRP1, ENTPD3, BNIP3P24, PTK6, RNF113B, TMEM154, TNFRSF21, ERBB3, GRHL2, USP31, RP11-393I2.2, SH3TC2, SPINK1, ST3GAL5, SPATA31E1, RPL37P1, CRIPTOP5,
CDH1, MAP3K5, RP11-317B17.4, BNIP3P8, TNFAIP2, ARHGAP27, SAMD12, SRC, NF1, ZNF217, RP11-22C11.1, RP11-255H23.2, BICDL2, BRAF, TMC7, ADAM10, ZNF91, PSMD10P1, NRBF2P5, OMG, HNRNPA1P14, ARFGEF2, LRRC1, HSPE1P11, ACER2,
RP11-332O19.2, BTF3L4P1, NPAS2, CROT, CYP4F8, NDUFS5P1, KLF5, ACOXL, CYP4B1, VSIG2, SPICE1, ZNF321P, RP5-1049G16.4, RP11-295B17.6, BNIP3P10, EVPL, DENND4C, ZNF799, NCOA3, ELK4, MKRN2OS, NT5C2, GJA6P, POGK, B4GALT4,
ZNF528, ZNF439, RNF128, ZNF682, PTPRM, THRB, TRERF1, NECTIN4, TMEM87B, ZNF600, FAM174B, PPFIBP2, ANKMY1, ESRP2, GSDMB, LYPD6B, TMEM184A, CDC42EP3P1, ZNF354B, AAK1, HS3ST1, POLR2J2, RP11-556O9.3, GPD2, RP11-420A21.1,
RP11-269G24.8, TET2, NPEPPS, BNIP3P42, ARFGEF1, ACP6, DGKH, GAREM1, SLC23A2, PADI3, ATP5PDP4, ZNF823, MRPS21P9, TMEM165, ICA1, RP11-631M21.7, PARP4, PDE10A, ATP11B, ARHGAP23, HPGD, CD46, CYP4Z2P, VSIG10, ZNF486,
ZNF808, EMP2, TOP2B, SLC25A39P1, EIF4E2P1, MTCO3P7, RABGAP1L, SPIDR, ATG7, SORL1, GAPDHP42, WDR74, RP1-315G1.1, ZNF846, ACSM6, RP11-22B10.3, ITSN2, DDI2, RP11-1E11.2, ZNF561, ACSL5, FOSL2, ZNF586, IPO5P1, PIGZ,
GS1-165B14.2, B3GNT3, FBXO41, CHAD, USF3, RP11-995C19.2, DDX18P5, BCAS1, VIPR1, TPM3P9, RHBDL2, CDH26, GCNT4, IQANK1, TBC1D30, TMEM63A, RP1-95L4.2, KRR1P1, ZNF638, ZNF626, MARCKSL1P1, MTND2P22, ZNF28, TBL1XR1, MOB3C,
GJB7, UGT1A13P, CARD11, ZNF443, MTND4P27, SCGB2B3P, SPDYE8, SHROOM1, ARAP2, ZNF587B, NHSL3, ZNF562, AC006461.2, LNX2, RP11-798G7.4, BTBD16, PABPC1P11, ZNF75BP, FAHD2P1, RAB15, PTCH2, PEX13, EDARADD, PLEKHG6, MTATP6P7,
MPZL2, CYB5R2, AGO4, RAB11FIP4, AGR2, ATOSA, CYP4F23P, ZNF812P, ZDHHC13, NAGK, PGAP1, KLF3, RP11-180P8.5, CFAP44, TOX3, LYPD6, SPDYE16, BNIP3P25, RP11-269G24.7, ZNF41, ZNF468, LCOR, TMEM181, NIPAL2, ETV6,
ZNF66, HAS3, SPRED2, INPP4B, ZNF160, BROX, KRTAP5-9, AC093162.5, MTCO2P7, KB-1562D12.3, LRBA, SMG1, TATDN2P2, TMEM45B, PIGG, CAB39L, ADGB, LIMD1, SLC38A2, RNF213, BLTP1, SMG1P3, OXR1, CMYA5, SPG11

Transcription factor: PPARG (peroxisome proliferator activated receptor gamma)
